rnf8
Homo sapiens, Harmonizome dataset GeneRIF Biological Term Annotations

ring finger protein 8, E3 ubiquitin protein ligase. The protein encoded by this gene contains a RING finger motif and an FHA domain. This protein has been shown to interact with several class II ubiquitin-conjugating enzymes (E2), including UBE2E1/UBCH6, UBE2E2, and UBE2E3, and may act as an ubiquitin ligase (E3) in the ubiquitination of certain nuclear proteins. This protein is also known to play a role in the DNA damage response and depletion of this protein causes cell growth inhibition and cell cycle arrest. Alternative splicing results in multiple transcript variants. [provided by RefSeq, Feb 2012] (NCBI Entrez Gene Database, 9025)

Set type: biological term
Association: gene-biological term associations from literature-supported statements describing functions of genes
Measurement: association by literature curation

Genes (23):
- BRCA1 (BRCA1 DNA repair associated)
- FAAP20 (FA core complex associated protein 20)
- FANCD2 (FA complementation group D2)
- H2AC18 (H2A clustered histone 18)
- H2AX (H2A.X variant histone)
- MDC1 (mediator of DNA damage checkpoint 1)
- NBN (nibrin)
- NPM1 (nucleophosmin 1)
- PALB2 (partner and localizer of BRCA2)
- PCNA (proliferating cell nuclear antigen)
- PLK1 (polo like kinase 1)
- POLD4 (DNA polymerase delta 4, accessory subunit)
- RNF168 (ring finger protein 168)
- RNF8 (ring finger protein 8)
- RPSA (ribosomal protein SA)
- RXRA (retinoid X receptor alpha)
- TNFRSF1A (TNF receptor superfamily member 1A)
- TP53BP1 (tumor protein p53 binding protein 1)
- UBE2N (ubiquitin conjugating enzyme E2 N)
- UBE2V2 (ubiquitin conjugating enzyme E2 V2)
- UIMC1 (ubiquitin interaction motif containing 1)
- USP17L2 (ubiquitin specific peptidase 17 like family member 2)
- XRCC5 (X-ray repair cross complementing 5)
